Structure: distal medullary amacrine neuron Dm13
Species: Drosophila melanogaster
Database: Alliance of Genome Resources curated wild-type expression
Description: Distal medullary wide-field amacrine neuron whose cell body is located in anterior region of the cell body rind of the medulla. Its primary neurite extends deeper into the medulla layer, and then turns back to form to branches in M4. The arbors overlap, forming a grid-like arrangement and covering around 50-100 columns. The arbor is located in a peripheral intracolumnar position. There are around 15-20 Dm13 neurons per hemisphere.
Identifier: FBbt:00111274
Synonyms: Dm13
Parent terms: is a distal medullary amacrine neuron; is a optic lobe wide-field columnar neuron

Genes expressed here (1):
- DIP-epsilon (Dpr-interacting protein epsilon): (adult stage, in situ reporter) PMID:30467080
